Relations of Homo sapiens PPBP in curated interaction databases, through Pathway Commons

PPBP interacts with ADGRG2 (HPRD) [PMID 15174051]; ADRA1B (HPRD) [PMID 15174051]; AGA (HPRD) [PMID 15174051]; AHSG (HPRD) [PMID 15174051]; ALB (IntAct/BioGRID/HPRD) [PMID 15174051]; AMPD3 (HPRD) [PMID 15174051]; AP1M1 (HPRD) [PMID 15174051]; AP4E1 (HPRD) [PMID 15174051]; APOA1 (HPRD) [PMID 15174051]; APOA2 (HPRD) [PMID 15174051]; APOA4 (HPRD) [PMID 15174051]; APOC1 (HPRD) [PMID 15174051]; APOC2 (HPRD) [PMID 15174051]; APOC3 (HPRD) [PMID 15174051]; APOE (HPRD) [PMID 15174051]; ATM (HPRD) [PMID 15174051]; BBC3 (HPRD) [PMID 15174051]; CABLES1 (HPRD) [PMID 15174051]; CAMTA1 (HPRD) [PMID 15174051]; CCK (IntAct) [PMID 32814053]; CCL13 (IntAct/BioGRID) [PMID 28381538]; CCL21 (IntAct/BioGRID) [PMID 28381538]; CCL26 (IntAct/BioGRID) [PMID 28381538]; CCL28 (IntAct/BioGRID) [PMID 28381538]; CCL5 (IntAct/BioGRID) [PMID 28381538].
PPBP interacts with CCL8 (IntAct/BioGRID) [PMID 28381538]; CDC45 (HPRD) [PMID 15174051]; CDCP1 (HPRD) [PMID 15174051]; CELF1 (IntAct/BioGRID/HPRD) [PMID 16169070]; CEP44 (HPRD) [PMID 15174051]; CFB (HPRD) [PMID 15174051]; CFD (HPRD) [PMID 15174051]; CFH (HPRD) [PMID 15174051]; CHKB (HPRD) [PMID 15174051]; CLCA2 (HPRD) [PMID 15174051]; CMTM6 (IntAct/BioGRID) [PMID 21900206]; CNOT1 (HPRD) [PMID 15174051]; COPG1 (IntAct/BioGRID) [PMID 21988832]; COPS7A (IntAct/BioGRID/HPRD) [PMID 16169070]; COX17 (IntAct/BioGRID/HPRD) [PMID 16169070]; CRB1 (HPRD) [PMID 15174051]; CROT (HPRD) [PMID 15174051]; CST3 (HPRD) [PMID 15174051]; CTSG (HPRD) [PMID 1387511]; CTSL (HPRD) [PMID 15174051]; CXCL10 (IntAct/BioGRID) [PMID 28381538]; CXCL11 (IntAct/BioGRID) [PMID 28381538]; CXCL12 (IntAct/BioGRID) [PMID 28381538]; CXCL14 (IntAct/BioGRID) [PMID 28381538]; CXCL6 (IntAct/BioGRID) [PMID 28381538].
PPBP interacts with CXCL9 (IntAct/BioGRID) [PMID 28381538]; CXCR1 (DIP/HPRD) [PMID 8195702, 8702798]; CXCR2 (DIP/HPRD) [PMID 8550564, 8702798]; DCD (HPRD) [PMID 15174051]; DERL1 (HPRD) [PMID 15174051]; DGKG (HPRD) [PMID 15174051]; DICER1 (HPRD) [PMID 15174051]; DMD (HPRD) [PMID 15174051]; DMWD (IntAct/HPRD) [PMID 16169070]; EFNA1 (IntAct/BioGRID/HPRD) [PMID 16169070, 21900206]; ELK4 (IntAct) [PMID 33179750]; F2 (HPRD) [PMID 15174051]; F7 (HPRD) [PMID 15174051]; FGA (HPRD) [PMID 15174051]; FN1 (HPRD) [PMID 15174051]; GABBR1 (HPRD) [PMID 15174051]; GARIN5B (HPRD) [PMID 15174051]; GCN1 (HPRD) [PMID 15174051]; GFAP (HPRD) [PMID 15174051]; GJC2 (HPRD) [PMID 15174051]; GRAP2 (HPRD) [PMID 15174051]; GSN (HPRD) [PMID 15174051]; HEY2 (IntAct) [PMID 33179750]; HHEX (IntAct) [PMID 33179750]; HOXA6 (IntAct) [PMID 33179750].
PPBP interacts with HOXC8 (IntAct) [PMID 33179750]; HP (HPRD) [PMID 15174051]; HPX (HPRD) [PMID 15174051]; IGDCC4 (HPRD) [PMID 15174051]; IGHG1 (HPRD) [PMID 15174051]; IGKC (HPRD) [PMID 15174051]; IRX5 (IntAct) [PMID 33179750]; ITGA2 (HPRD) [PMID 15174051]; ITGB5 (HPRD) [PMID 15174051]; ITIH1 (HPRD) [PMID 15174051]; JARID2 (HPRD) [PMID 15174051]; KCNMA1 (HPRD) [PMID 15174051]; KLK3 (HPRD) [PMID 15174051]; KRT1 (HPRD) [PMID 15174051]; KRT10 (HPRD) [PMID 15174051]; KRT13 (HPRD) [PMID 15174051]; KRT14 (HPRD) [PMID 15174051]; KRT16 (HPRD) [PMID 15174051]; KRT5 (HPRD) [PMID 15174051]; KRT6A (HPRD) [PMID 15174051]; KRT6B (HPRD) [PMID 15174051]; KRT9 (HPRD) [PMID 15174051]; LAT (HPRD) [PMID 15174051]; LDB3 (HPRD) [PMID 15174051]; MAPK6 (IntAct/BioGRID) [PMID 21900206].
PPBP interacts with MIA2 (HPRD) [PMID 15174051]; MOB3B (IntAct/BioGRID) [PMID 21900206]; MYL4 (HPRD) [PMID 15174051]; NCOA3 (HPRD) [PMID 15174051]; NDUFB11 (IntAct/BioGRID) [PMID 21900206]; NLRC4 (HPRD) [PMID 15174051]; NPHS1 (HPRD) [PMID 15174051]; NR4A1 (IntAct/BioGRID) [PMID 21900206]; OBSL1 (HPRD) [PMID 15174051]; OR2T6 (HPRD) [PMID 15174051]; OR3A2 (HPRD) [PMID 15174051]; OR8D2 (HPRD) [PMID 15174051]; PALB2 (HPRD) [PMID 15174051]; PCDH1 (HPRD) [PMID 15174051]; PCED1B (HPRD) [PMID 15174051]; PDE4B (HPRD) [PMID 15174051]; PDZRN4 (HPRD) [PMID 15174051]; PEG3 (HPRD) [PMID 15174051]; PF4V1 (HPRD) [PMID 15174051]; PLA2G4F (HPRD) [PMID 15174051]; PLAG1 (HPRD) [PMID 15174051]; PLEKHJ1 (IntAct/BioGRID) [PMID 21900206]; PMAIP1 (IntAct/HPRD) [PMID 16169070]; POU6F2 (HPRD) [PMID 15174051]; PRG4 (HPRD) [PMID 15174051].
PPBP interacts with PRPF40A (IntAct) [PMID 32814053]; PRSS3 (HPRD) [PMID 15174051]; QRSL1 (IntAct) [PMID 21900206]; QTRT2 (HPRD) [PMID 15174051]; RAB10 (BioGRID) [PMID 21900206]; RANBP2 (HPRD) [PMID 15174051]; RANBP3 (HPRD) [PMID 15174051]; RESF1 (HPRD) [PMID 15174051]; RLF (HPRD) [PMID 15174051]; RPS27 (IntAct/BioGRID) [PMID 21900206]; RYR2 (HPRD) [PMID 15174051]; SACS (HPRD) [PMID 15174051]; SCAF1 (HPRD) [PMID 15174051]; SCFD1 (IntAct) [PMID 16169070]; SCN5A (HPRD) [PMID 15174051]; SEC61B (HPRD) [PMID 15174051]; SEMA6C (HPRD) [PMID 15174051]; SERPING1 (HPRD) [PMID 15174051]; SETX (HPRD) [PMID 15174051]; SGO2 (HPRD) [PMID 15174051]; SH3BP5 (HPRD) [PMID 15174051]; SH3GLB1 (IntAct) [PMID 32814053]; SIX3 (IntAct) [PMID 33179750]; SIX6 (IntAct) [PMID 33179750]; SLA2 (HPRD) [PMID 15174051].
PPBP interacts with SLC1A5 (HPRD) [PMID 15174051]; SLC25A13 (HPRD) [PMID 15174051]; SLC9A8 (HPRD) [PMID 15174051]; SORBS3 (HPRD) [PMID 15174051]; SPAST (HPRD) [PMID 15174051]; SPATA31A7 (HPRD) [PMID 15174051]; ST13 (HPRD) [PMID 15174051]; STRN4 (IntAct/HPRD) [PMID 16169070]; TFAP2A (IntAct) [PMID 33179750]; TFAP2B (IntAct) [PMID 33179750]; TGIF2LX (IntAct) [PMID 33179750]; THRAP3 (HPRD) [PMID 15174051]; TIAM1 (HPRD) [PMID 15174051]; TLN2 (HPRD) [PMID 15174051]; TMEM115 (HPRD) [PMID 15174051]; TOPORS (HPRD) [PMID 16169070]; TRAPPC11 (HPRD) [PMID 15174051]; TSC22D1 (HPRD) [PMID 15174051]; TTN (HPRD) [PMID 15174051]; TTPAL (HPRD) [PMID 15174051]; TTR (HPRD) [PMID 15174051]; VSX1 (IntAct) [PMID 33179750]; VSX2 (IntAct) [PMID 33179750]; ZNF232 (HPRD) [PMID 15174051]; ZNF292 (HPRD) [PMID 15174051].
PPBP interacts with ZNF710 (IntAct) [PMID 33179750].